Organism: Homo sapiens
Source: Harmonizome dataset GeneRIF Biological Term Annotations
Set type: biological term
Association: gene-biological term associations from literature-supported statements describing functions of genes
Measurement: association by literature curation

Genes (15):
- ANPEP (alanyl aminopeptidase, membrane)
- BTC (betacellulin)
- CD34 (CD34 molecule)
- CREB1 (cAMP responsive element binding protein 1)
- DES (desmin)
- EREG (epiregulin)
- EWSR1 (EWS RNA binding protein 1)
- EZR (ezrin)
- HBEGF (heparin binding EGF like growth factor)
- HLA-A (major histocompatibility complex, class I, A)
- HMGA2 (high mobility group AT-hook 2)
- MCM2 (minichromosome maintenance complex component 2)
- MKI67 (marker of proliferation Ki-67)
- NOS2 (nitric oxide synthase 2)
- WRN (WRN RecQ like helicase)

Gene set: histiocytoma
A neoplasm consisting of histiocytes. Forms include BENIGN FIBROUS HISTIOCYTOMA; and MALIGNANT FIBROUS HISTIOCYTOMA (MeSH) (Experimental Factor Ontology, EFO_0005561)
